Organism: Mus musculus
Source: miEAA, miRWalk GO mature

microRNAs (1):
mmu-let-7e-5p

microRNA set: GO0005852 eukaryotic translation initiation factor 3 complex
